Organism: Homo sapiens
Source: Harmonizome dataset dbGAP Gene-Trait Associations
Set type: trait
Association: gene-trait associations curated from genetic association studies
Measurement: genetic association by data aggregation from genome-wide association and other genetic association studies

Genes (155):
MYH6, ELMO1, SLC35F1, SLC12A9, FADS1, MIR29B2CHG, CADM2, SRRT, UFSP1, NFIA, SLC35F3, HEATR1, RASSF3, CASC15, ABHD12B, FAM149B1, CACNA2D4, ROS1, ADAMTS20, CHST9, TCL6, ATP8A1, TMEM44, ARHGAP10, PTPRG,
PDE3A, TEK, TMEM135, PADI3, KCNJ6, TTN, TSHZ2, CNTN5, CNTNAP2, MAML2, KCNMA1, CACNB2, LNPK, RBPMS, RSL24D1P11, COL25A1, EHD4, OSBP2, DCLK1, SLC24A3, SMAD3, FABP7, CA10, EFNA5, ARRB1,
TMEM131, PRKG1, MAPK1, ZNF385D, ST8SIA2, UBE3A, DOCK4, ITPR2, CXCL9, MAGI1, THSD7B, C15orf32, CHD6, KIAA1549L, PIEZO2, CTNNA2, ELAVL2, TP73, WDR86, LGALS4, LDAH, RASGRF1, ARHGEF3, DST, NCEH1,
TK1, PTK2, MAP2, ANKRD33B, CDH4, MBD5, XIRP2, LPCAT4, ZFPM2, PARP12, DPP6, VWA3B, GALNT17, EBF1, SLC38A8, FBXL17, CSMD1, RALYL, LINC02897, TENM4, P2RX7, HS3ST4, MCPH1, RAD51B, LAMA1,
KLHL21, MTPN, LUZP6, GABRR1, KLHL1, ALK, TGFB2, SRGAP2, TMEM87B, LINGO2, ARMC3, NCOA1, MAP3K5, PPP2R2B, SERPINB11, CYFIP2, FNDC9, RAB40C, EML6, ACTA2, SGCZ, VPREB1, TCF7L1, MGAT4C, YWHAQ,
NKAIN2, FBXO15, PIGQ, SSUH2, LAMB1, PPM1H, FAS, TMEM232, BRD2, RNLS, ANTXR1, MORF4L1, ZNF516, TNFRSF10D, PAG1, AGPAT5, CLMN, CPQ, NCALD, TRIM67, OPCML, DLG2, GRM5, C10orf55, ACYP2,
TRPM5, FAXC, PIP5K1B, SULT2A1, CMYA5

Gene set: Heart Rate
The number of times the HEART VENTRICLES contract per unit of time, usually per minute. (Experimental Factor Ontology, EFO_0004326)
